microRNA set: NONMMUG021635
Species: Mus musculus
Database: miEAA, NPInter precursor

microRNAs (3):
- mmu-mir-455
- mmu-mir-125a
- mmu-mir-125b-1
